Organism: Homo sapiens
Source: miEAA, NPInter mature

microRNAs (42):
hsa-miR-135a-3p, hsa-miR-219a-2-3p, hsa-miR-1323, hsa-miR-558, hsa-miR-10a-3p, hsa-miR-212-3p, hsa-miR-622, hsa-miR-30e-3p, hsa-miR-1251-5p, hsa-miR-30a-3p, hsa-miR-625-3p, hsa-miR-2110, hsa-miR-569, hsa-miR-216a-3p, hsa-miR-194-5p, hsa-miR-1-3p, hsa-miR-637, hsa-miR-3168, hsa-miR-584-5p, hsa-miR-30c-1-3p, hsa-miR-512-3p, hsa-miR-2053, hsa-miR-3184-5p, hsa-miR-148a-3p, hsa-miR-4278,
hsa-miR-486-3p, hsa-miR-423-3p, hsa-miR-339-3p, hsa-miR-513b-5p, hsa-miR-30b-3p, hsa-miR-1275, hsa-miR-587, hsa-miR-504-5p, hsa-miR-4314, hsa-miR-17-3p, hsa-miR-4271, hsa-miR-30d-3p, hsa-miR-10b-3p, hsa-miR-548d-3p, hsa-miR-132-3p, hsa-miR-516b-3p, hsa-miR-548x-3p

microRNA set: GRM3
